Organism: Mus musculus
Source: MSigDB 2026.2.Mm, GO molecular function

Members (6):
Entpd1 Entpd2 Entpd3 Entpd4 Entpd5 Entpd6

Gene set: GOMF_CDP_PHOSPHATASE_ACTIVITY
CDP phosphatase activity
Exact source: GO:0036384
